lactosylceramide 1,3-N-acetyl-beta-D-glucosaminyltransferase activity
Sus scrofa, Gene Ontology annotations

Catalysis of the reaction: a beta-D-Gal-(1->4)-beta-D-Glc-(1<->1)-Cer(d18:1(4E)) + UDP-N-acetyl-alpha-D-glucosamine = a beta-D-GlcNAc-(1->3)-beta-D-Gal-(1->4)-beta-D-Glc-(1<->1)-Cer(d18:1(4E)) + H+ + UDP.

Identifier: GO:0047256
Parent terms: is a acetylglucosaminyltransferase activity
Aspect: molecular function
Evidence codes: IEA electronic annotation; ISS sequence or structural similarity

Genes annotated directly (1):
- B3GNT5 (UDP-GlcNAc:betaGal beta-1,3-N-acetylglucosaminyltransferase 5): enables, IEA; ISS
